Phenotype: cell differentiation in hindbrain
Species: Danio rerio
Database: ZFIN single-gene phenotypes, by affected structure or process
Description: The process in which relatively unspecialized cells acquire specialized structural and/or functional features that characterize the mature cells of the hindbrain. Differentiation includes the processes involved in commitment of a cell to a specific fate.
Identifier: GO:0021533
Parent terms: is a cell differentiation; part of hindbrain development
Child terms with annotated genes: cerebellar Purkinje cell differentiation (3); cerebellar granule cell differentiation (3); eurydendroid cell differentiation (2)
Aspect: biological process

Genes whose perturbation gives this phenotype (2):
- disc1 (DISC1 scaffold protein): (disrupted) WT + MO1-disc1 ZDB-PUB-081114-9; (disrupted) WT + MO2-disc1 ZDB-PUB-081114-9
- olig2 (oligodendrocyte lineage transcription factor 2): (disrupted) vu12Tg + MO4-olig2 ZDB-PUB-090302-28

Further genes annotated to more specific terms (6):
- atxn7 (ataxin 7)
- nrg1 (neuregulin 1)
- klf8 (KLF transcription factor 8)
- arl13b (ARF like GTPase 13B)
- met (MET proto-oncogene, receptor tyrosine kinase)
- atoh1c (atonal bHLH transcription factor 1c)
